Organism: Macaca mulatta
Source: Gene Ontology annotations
Aspect: biological process
Evidence codes: IEA electronic annotation

Genes annotated directly (3):
- CITED2 (Cbp/p300 interacting transactivator with Glu/Asp rich carboxy-terminal domain 2): involved in, IEA
- MEGF8 (multiple EGF like domains 8): involved in, IEA
- PITX2 (paired like homeodomain 2): involved in, IEA

GO term: embryonic heart tube left/right pattern formation
The pattern specification process that results in the subdivision of the left/right axis of the embryonic heart tube in space to define an area or volume in which specific patterns of cell differentiation will take place.
Identifier: GO:0060971
Parent terms: is a left/right pattern formation; part of embryonic heart tube development
